# abnormal auditory brainstem response

Organism: Mus musculus
Source: Mouse Genome Informatics, Mammalian Phenotype annotations of single-gene genotypes

anomaly in the electrical activity generated in the ascending auditory system in response to short tone bursts; may be used to evaluate sensorineural hearing function; measurements may include the amplitude (the number of neurons firing), latency (the speed of transmission), interpeak latency (the time between peaks), interaural latency (the difference in wave V latency between ears) and threshold

Genes whose perturbation gives this phenotype (365):
- AA986860: AA986860<em1(IMPC)Mbp>/AA986860<em1(IMPC)Mbp>
- Aak1: Aak1<tm1b(EUCOMM)Hmgu>/Aak1<tm1b(EUCOMM)Hmgu>
- Acad11: Acad11<em1(IMPC)J>/Acad11<em1(IMPC)J>
- Actl6b: Actl6b<em1(IMPC)J>/Actl6b<+>
- Adamts15: Adamts15<tm1.1(KOMP)Vlcg>/Adamts15<tm1.1(KOMP)Vlcg>
- Adgrv1: Adgrv1<tm1.1(KOMP)Vlcg>/Adgrv1<tm1.1(KOMP)Vlcg>
- Adipor1: Adipor1<tm1b(EUCOMM)Hmgu>/Adipor1<tm1b(EUCOMM)Hmgu>
- Adrb2: Adrb2<em1(IMPC)Mbp>/Adrb2<em1(IMPC)Mbp>
- Afap1l2: Afap1l2<tm1b(KOMP)Wtsi>/Afap1l2<tm1b(KOMP)Wtsi>
- Agap1: Agap1<tm1a(EUCOMM)Wtsi>/Agap1<tm1a(EUCOMM)Wtsi>
- Agtpbp1: Agtpbp1<pcd-7J>/Agtpbp1<pcd-7J>
- Agxt2: Agxt2<em1(IMPC)Hmgu>/Agxt2<+>
- Ahrr: Ahrr<tm1b(KOMP)Wtsi>/Ahrr<tm1b(KOMP)Wtsi>
- Ahsg (alpha-2-HS-glycoprotein): Ahsg<tm1.1(KOMP)Vlcg>/Ahsg<tm1.1(KOMP)Vlcg>
- Akr1c12: Akr1c12<tm1b(KOMP)Wtsi>/Akr1c12<tm1b(KOMP)Wtsi>
- Aldoc: Aldoc<tm1.1(KOMP)Vlcg>/Aldoc<tm1.1(KOMP)Vlcg>
- Ankrd11: Ankrd11<tm1b(EUCOMM)Wtsi>/Ankrd11<+>
- Ankrd24 (ankyrin repeat domain 24): Ankrd24<em1(IMPC)J>/Ankrd24<em1(IMPC)J>
- Ap3d1: Ap3d1<mh>/Ap3d1<mh> PMID:10586974; Ap3d1<mh-2J>/Ap3d1<mh-2J> PMID:10586974
- Aqp9: Aqp9<tm1b(KOMP)Wtsi>/Aqp9<tm1b(KOMP)Wtsi>
- Arg2: Arg2<em1(IMPC)Ccpcz>/Arg2<em1(IMPC)Ccpcz>
- Arhgap21: Arhgap21<em1(IMPC)J>/Arhgap21<+>
- Arhgap29: Arhgap29<em1(IMPC)J>/Arhgap29<+>
- Arv1: Arv1<em1(IMPC)J>/Arv1<em1(IMPC)J>
- Asap1: Asap1<em1(IMPC)Wtsi>/Asap1<+>
- Asic3: Asic3<em1(IMPC)Mbp>/Asic3<em1(IMPC)Mbp>
- Aspn: Aspn<tm1b(EUCOMM)Hmgu>/Aspn<tm1b(EUCOMM)Hmgu>
- Atad2b: Atad2b<tm1b(EUCOMM)Hmgu>/Atad2b<tm1b(EUCOMM)Hmgu>
- Atg2b: Atg2b<em1(IMPC)J>/Atg2b<em1(IMPC)J>
- Atp2b1: Atp2b1<tm1b(KOMP)Wtsi>/Atp2b1<+>
- Atp2b2: Atp2b2<dfw-3J>/Atp2b2<dfw-3J>; Atp2b2<tm1Ges>/Atp2b2<tm1Ges> PMID:16529873
- Atp8b1: Atp8b1<em1(IMPC)Tcp>/Atp8b1<em1(IMPC)Tcp>
- Avpi1: Avpi1<tm1b(EUCOMM)Hmgu>/Avpi1<tm1b(EUCOMM)Hmgu>
- Baiap2l2: Baiap2l2<tm1a(EUCOMM)Hmgu>/Baiap2l2<tm1a(EUCOMM)Hmgu>; Baiap2l2<tm1b(EUCOMM)Hmgu>/Baiap2l2<tm1b(EUCOMM)Hmgu>
- Bicd1: Bicd1<tm1.1(KOMP)Wtsi>/Bicd1<tm1.1(KOMP)Wtsi>
- Blvrb: Blvrb<tm1(KOMP)Wtsi>/Blvrb<tm1(KOMP)Wtsi>
- Bmerb1: Bmerb1<em1(IMPC)Ccpcz>/Bmerb1<em1(IMPC)Ccpcz>
- Bod1: Bod1<tm1b(KOMP)Wtsi>/Bod1<+>
- Brd2: Brd2<em1(IMPC)Wtsi>/Brd2<+>
- Bsn (bassoon): Bsn<tm1Gund>/Bsn<tm1Gund> PMID:15829963
- Btbd10: Btbd10<em1(IMPC)Hmgu>/Btbd10<em1(IMPC)Hmgu>
- Bzw1: Bzw1<em1(IMPC)J>/Bzw1<em1(IMPC)J>
- C2cd2l: C2cd2l<em1(IMPC)J>/C2cd2l<em1(IMPC)J>
- Ca3: Car3<em1(IMPC)Hmgu>/Car3<+>
- Ca8: Car8<wdl>/Car8<wdl>
- Cabp2: Cabp2<em1(IMPC)J>/Cabp2<em1(IMPC)J>
- Calca: Calca<tm1Eme>/Calca<tm1Eme> PMID:12904337
- Camsap3: Camsap3<tm1a(EUCOMM)Wtsi>/Camsap3<tm1a(EUCOMM)Wtsi>
- Cbln3: Cbln3<tm1.1(KOMP)Vlcg>/Cbln3<+>
- Ccdc117: Ccdc117<em1(IMPC)J>/Ccdc117<em1(IMPC)J>
- Ccdc166: Ccdc166<em1(IMPC)J>/Ccdc166<em1(IMPC)J>
- Ccdc88c: Ccdc88c<tm1.1(KOMP)Mbp>/Ccdc88c<tm1.1(KOMP)Mbp>
- Ccdc92 (coiled-coil domain containing 92): Ccdc92<tm1b(KOMP)Mbp>/Ccdc92<tm1b(KOMP)Mbp>
- Ccn5: Ccn5<tm1.1(KOMP)Vlcg>/Ccn5<tm1.1(KOMP)Vlcg>
- Cdc37l1: Cdc37l1<em1(IMPC)J>/Cdc37l1<em1(IMPC)J>
- Cdc50b: Tmem30b<tm1b(EUCOMM)Wtsi>/Tmem30b<tm1b(EUCOMM)Wtsi>
- Cdca5: Cdca5<tm1.1(KOMP)Vlcg>/Cdca5<+>
- Cdh23: Cdh23<v-8J>/Cdh23<v-8J>; Cdh23<v-9J>/Cdh23<v-9J>; Cdh23<v-10J>/Cdh23<v-10J>; 1 more
- Cep128: Cep128<em1(IMPC)Kmpc>/Cep128<em1(IMPC)Kmpc>
- Cep250: Cep250<tm1a(EUCOMM)Wtsi>/Cep250<tm1a(EUCOMM)Wtsi>
- Cep85l (centrosomal protein 85-like): Cep85l<em1(IMPC)Mbp>/Cep85l<em1(IMPC)Mbp>
- Ces1f: Ces1f<tm1b(KOMP)Wtsi>/Ces1f<tm1b(KOMP)Wtsi>
- Chsy1: Chsy1<em1(IMPC)Mbp>/Chsy1<em1(IMPC)Mbp>
- Cib2 (calcium and integrin binding family member 2): Cib2<tm1b(EUCOMM)Wtsi>/Cib2<tm1b(EUCOMM)Wtsi>
- Cidec: Cidec<tm1b(EUCOMM)Wtsi>/Cidec<tm1b(EUCOMM)Wtsi>
- Cimap1d (CIMAP1 family member D): Cimap1d<tm1.1(KOMP)Vlcg>/Cimap1d<tm1.1(KOMP)Vlcg>; Cimap1d<tm1.1(KOMP)Vlcg>/Cimap1d<+>
- Cimip2b: Cimip2b<tm1(KOMP)Wtsi>/Cimip2b<tm1(KOMP)Wtsi>
- Ckb: Ckb<tm1.1(KOMP)Wtsi>/Ckb<tm1.1(KOMP)Wtsi>
- Clcn1: Clcn1<em1(IMPC)Mbp>/Clcn1<em1(IMPC)Mbp>
- Clec16a: Clec16a<em1(IMPC)J>/Clec16a<+>
- Clec3a: Clec3a<em1(IMPC)J>/Clec3a<em1(IMPC)J>
- Clpp: Clpp<tm1a(EUCOMM)Wtsi>/Clpp<tm1a(EUCOMM)Wtsi>
- Clrn1: Clrn1<tm1.1(KOMP)Vlcg>/Clrn1<tm1.1(KOMP)Vlcg>
- Clrn2: Clrn2<em1(IMPC)J>/Clrn2<em1(IMPC)J>
- Cntnap5b: Cntnap5b<em1(IMPC)J>/Cntnap5b<em1(IMPC)J>
- Col9a2 (collagen, type IX, alpha 2): Col9a2<tm1b(EUCOMM)Wtsi>/Col9a2<tm1b(EUCOMM)Wtsi>
- Col9a3: Col9a3<em1(IMPC)Tcp>/Col9a3<em1(IMPC)Tcp>
- Csf1: Csf1<op>/Csf1<op> PMID:8045348
- Csnk1g2: Csnk1g2<tm1b(EUCOMM)Wtsi>/Csnk1g2<tm1b(EUCOMM)Wtsi>
- Csnk1g3: Csnk1g3<tm1a(EUCOMM)Wtsi>/Csnk1g3<tm1a(EUCOMM)Wtsi>
- Cstb: Cstb<tm1b(EUCOMM)Wtsi>/Cstb<tm1b(EUCOMM)Wtsi>
- Ctf2: Ctf2<em1(IMPC)J>/Ctf2<em1(IMPC)J>
- Cyp17a1: Cyp17a1<tm1b(EUCOMM)Wtsi>/Cyp17a1<tm1b(EUCOMM)Wtsi>
- Cyp19a1: Cyp19a1<tm1Esi>/Cyp19a1<tm1Esi> PMID:18317592
- Dbnl: Dbnl<tm1b(KOMP)Wtsi>/Dbnl<tm1b(KOMP)Wtsi>
- Ddb1: Ddb1<em1(IMPC)Ccpcz>/Ddb1<+>
- Defb43: Defb43<tm1b(KOMP)Wtsi>/Defb43<tm1b(KOMP)Wtsi>
- Dennd6b: Dennd6b<em1(IMPC)J>/Dennd6b<em1(IMPC)J>
- Depdc1a: Depdc1a<em1(IMPC)J>/Depdc1a<em1(IMPC)J>
- Dlec1: Dlec1<tm1b(EUCOMM)Wtsi>/Dlec1<tm1b(EUCOMM)Wtsi>
- Dnajb14: Dnajb14<em1(IMPC)J>/Dnajb14<+>
- Dnajc14: Dnajc14<tm1.1(KOMP)Vlcg>/Dnajc14<tm1.1(KOMP)Vlcg>
- Dnajc16: Dnajc16<tm1.1(KOMP)Vlcg>/Dnajc16<+>
- Dnajc17: Dnajc17<tm1b(EUCOMM)Hmgu>/Dnajc17<+>
- Dnase1 (deoxyribonuclease I): Dnase1<tm1.1(KOMP)Vlcg>/Dnase1<tm1.1(KOMP)Vlcg>
- Dnmbp: Dnmbp<em1(IMPC)Mbp>/Dnmbp<em1(IMPC)Mbp>
- Dok7: Dok7<tm1.1(KOMP)Vlcg>/Dok7<+>
- Dpp4: Dpp4<tm1b(EUCOMM)Wtsi>/Dpp4<tm1b(EUCOMM)Wtsi>
- Dpp8: Dpp8<em1(IMPC)J>/Dpp8<em1(IMPC)J>
- Duoxa2: Duoxa2<tm1b(KOMP)Wtsi>/Duoxa2<tm1b(KOMP)Wtsi>
- Dusp6: Dusp6<tm1Sms>/Dusp6<tm1Sms> PMID:17164422; Dusp6<tm1Sms>/Dusp6<+> PMID:17164422
- Dyrk1b: Dyrk1b<tm1b(EUCOMM)Wtsi>/Dyrk1b<+>
- Dzip1l: Dzip1l<em1(IMPC)J>/Dzip1l<+>
- Ect2: Ect2<tm1b(EUCOMM)Wtsi>/Ect2<+>
- Eef1d: Eef1d<em1(IMPC)Mbp>/Eef1d<+>
- Efcab7: Efcab7<em1(IMPC)J>/Efcab7<em1(IMPC)J>
- Efhb: Efhb<em1(IMPC)J>/Efhb<em1(IMPC)J>
- Eif1b: Eif1b<tm1.1(KOMP)Vlcg>/Eif1b<tm1.1(KOMP)Vlcg>
- Eif4b: Eif4b<em1(IMPC)J>/Eif4b<+>
- Elmo3: Elmo3<tm1.1(KOMP)Vlcg>/Elmo3<tm1.1(KOMP)Vlcg>
- Elmod1: Elmod1<tm1b(EUCOMM)Hmgu>/Elmod1<tm1b(EUCOMM)Hmgu>
- Ensa (endosulfine alpha): Ensa<em1(IMPC)J>/Ensa<em1(IMPC)J>
- Epn3: Epn3<tm1b(KOMP)Wtsi>/Epn3<tm1b(KOMP)Wtsi>
- Eps8l2 (EPS8-like 2): Eps8l2<tm1Wma>/Eps8l2<tm1Wma> PMID:23918390
- Erlec1: Erlec1<em1(IMPC)Mbp>/Erlec1<em1(IMPC)Mbp>
- Espnl: Espnl<tm1b(KOMP)Wtsi>/Espnl<tm1b(KOMP)Wtsi>
- Esr2: Esr2<tm1Unc>/Esr2<tm1Unc> PMID:18317592
- Eya4: Eya4<tm1Jse>/Eya4<tm1Jse> PMID:18219393
- Fads3: Fads3<tm1b(EUCOMM)Hmgu>/Fads3<tm1b(EUCOMM)Hmgu>
- Fam120a: Fam120a<em1(IMPC)J>/Fam120a<em1(IMPC)J>
- Fam53b (family with sequence similarity 53, member B): Fam53b<tm1b(EUCOMM)Hmgu>/Fam53b<tm1b(EUCOMM)Hmgu>
- Fbxo33: Fbxo33<tm1b(EUCOMM)Wtsi>/Fbxo33<tm1b(EUCOMM)Wtsi>
- Fbxo41: Fbxo41<tm1.1(KOMP)Vlcg>/Fbxo41<tm1.1(KOMP)Vlcg>
- Fbxo48 (F-box protein 48): Fbxo48<em1(IMPC)J>/Fbxo48<em1(IMPC)J>
- Fer: Fer<em1(IMPC)Tcp>/Fer<em1(IMPC)Tcp>
- Ferry3: D6Wsu163e<tm1b(EUCOMM)Wtsi>/D6Wsu163e<tm1b(EUCOMM)Wtsi>
- Frmd3: Frmd3<em1(IMPC)J>/Frmd3<em1(IMPC)J>
- Frs2: Frs2<tm1b(EUCOMM)Wtsi>/Frs2<+>
- Fscn2: Fscn2<ahl8>/Fscn2<ahl8> PMID:18662770
- Fuca1: Fuca1<em1(IMPC)J>/Fuca1<em1(IMPC)J>
- Gas2l2: Gas2l2<tm1a(KOMP)Wtsi>/Gas2l2<tm1a(KOMP)Wtsi>
- Gata2: Gata2<tm1b(KOMP)Wtsi>/Gata2<+>
- Gga1: Gga1<tm1.1(KOMP)Vlcg>/Gga1<tm1.1(KOMP)Vlcg>
- Ghrhr: Ghrhr<tm1.1(KOMP)Vlcg>/Ghrhr<tm1.1(KOMP)Vlcg>
- Gipc3: Gipc3<tm1b(KOMP)Wtsi>/Gipc3<tm1b(KOMP)Wtsi>
- Gjb3: Gjb3<tm1.1(KOMP)Vlcg>/Gjb3<+>
- Gm12258: Gm12258<tm1b(EUCOMM)Hmgu>/Gm12258<tm1b(EUCOMM)Hmgu>
- Gm5447: Gm5447<em1(IMPC)J>/Gm5447<em1(IMPC)J>
- Golph3: Golph3<em1(IMPC)Tcp>/Golph3<em1(IMPC)Tcp>
- Gp6: Gp6<tm2b(EUCOMM)Hmgu>/Gp6<tm2b(EUCOMM)Hmgu>
- Gpr108: Gpr108<tm1b(EUCOMM)Hmgu>/Gpr108<tm1b(EUCOMM)Hmgu>
- Gpr152: Gpr152<tm1b(EUCOMM)Wtsi>/Gpr152<tm1b(EUCOMM)Wtsi>
- Grid1: Grid1<tm1Jnz>/Grid1<tm1Jnz> PMID:17438141
- Grin1: Grin1<tm1Bhk>/Grin1<tm1Bhk> PMID:22726567
- Grxcr1: Grxcr1<em1(IMPC)J>/Grxcr1<em1(IMPC)J>
- Gtf2h3: Gtf2h3<em1(IMPC)J>/Gtf2h3<+>
- Gzf1: Gzf1<em1(IMPC)Tcp>/Gzf1<em1(IMPC)Tcp>
- Hars2: Hars2<em1(IMPC)J>/Hars2<+>
- Haus4: Haus4<em1(IMPC)J>/Haus4<+>
- Hcn1: Hcn1<em1(IMPC)H>/Hcn1<em1(IMPC)H>
- Herc1: Herc1<em3(IMPC)Wtsi>/Herc1<em3(IMPC)Wtsi>
- Hipk3: Hipk3<tm1b(EUCOMM)Hmgu>/Hipk3<tm1b(EUCOMM)Hmgu>
- Hirip3: Hirip3<tm1.1(KOMP)Mbp>/Hirip3<tm1.1(KOMP)Mbp>
- Hmgcs1: Hmgcs1<em1(IMPC)J>/Hmgcs1<+>
- Hmx2: Hmx2<tm1.1(KOMP)Vlcg>/Hmx2<tm1.1(KOMP)Vlcg>
- Hnf4g: Hnf4g<em1(IMPC)Mbp>/Hnf4g<em1(IMPC)Mbp>
- Homer2: Homer2<em1(IMPC)J>/Homer2<em1(IMPC)J>
- Hoxa2: Hoxa2<tm1b(EUCOMM)Wtsi>/Hoxa2<+>
- Hsd17b4 (hydroxysteroid (17-beta) dehydrogenase 4): Hsd17b4<em1(IMPC)Tcp>/Hsd17b4<em1(IMPC)Tcp>
- Hsfy2: Hsfy2<em1(IMPC)J>/Hsfy2<em1(IMPC)J>
- Idua: Idua<em1(IMPC)Hmgu>/Idua<em1(IMPC)Hmgu>
- Iffo2: Iffo2<em1(IMPC)J>/Iffo2<em1(IMPC)J>
- Il10ra: Il10ra<tm1b(KOMP)Wtsi>/Il10ra<tm1b(KOMP)Wtsi>
- Il1r2 (interleukin 1 receptor, type II): Il1r2<tm1.1(KOMP)Vlcg>/Il1r2<tm1.1(KOMP)Vlcg>
- Iqgap2 (IQ motif containing GTPase activating protein 2): Iqgap2<tm1b(KOMP)Wtsi>/Iqgap2<tm1b(KOMP)Wtsi>
- Ist1: Ist1<em1(IMPC)J>/Ist1<+>
- Jakmip2: Jakmip2<em1(IMPC)J>/Jakmip2<em1(IMPC)J>
- Kcne1 (potassium voltage-gated channel, Isk-related subfamily, member 1): Kcne1<2J>/Kcne1<2J>; Kcne1<tm1b(EUCOMM)Hmgu>/Kcne1<tm1b(EUCOMM)Hmgu>
- Kcnk15: Kcnk15<tm1(KOMP)Vlcg>/Kcnk15<tm1(KOMP)Vlcg> PMID:39553828
- Kif13a: Kif13a<em1(IMPC)Mbp>/Kif13a<em1(IMPC)Mbp>
- Kif5a: Kif5a<tm1b(EUCOMM)Wtsi>/Kif5a<+>
- Klc2: Klc2<tm1e(EUCOMM)Wtsi>/Klc2<tm1e(EUCOMM)Wtsi>
- Klhdc7b: Klhdc7b<em1(IMPC)H>/Klhdc7b<em1(IMPC)H>
- Klhdc8b: Klhdc8b<em1(IMPC)J>/Klhdc8b<em1(IMPC)J>
- Klk5: Klk5<tm2b(KOMP)Wtsi>/Klk5<tm2b(KOMP)Wtsi>
- Krtcap2: Krtcap2<em1(IMPC)J>/Krtcap2<em1(IMPC)J>
- Lcorl: Lcorl<em1(IMPC)J>/Lcorl<em1(IMPC)J>
- Ldhal6b: Ldhal6b<em1(IMPC)J>/Ldhal6b<em1(IMPC)J>
- Ldlr: Ldlr<tm1b(EUCOMM)Wtsi>/Ldlr<tm1b(EUCOMM)Wtsi>
- Lman2: Lman2<em1(IMPC)Wtsi>/Lman2<em1(IMPC)Wtsi>
- Loxhd1: Loxhd1<sba>/Loxhd1<sba> PMID:19732867
- Lrig1 (leucine-rich repeats and immunoglobulin-like domains 1): Lrig1<tm1a(EUCOMM)Wtsi>/Lrig1<tm1a(EUCOMM)Wtsi> PMID:24652767
- Lsm1: Lsm1<tm1b(EUCOMM)Hmgu>/Lsm1<tm1b(EUCOMM)Hmgu>
- Lsm14a: Lsm14a<tm1b(KOMP)Wtsi>/Lsm14a<+>
- Mag: Mag<tm1.1(KOMP)Vlcg>/Mag<tm1.1(KOMP)Vlcg>
- Marveld2: Marveld2<tm1b(EUCOMM)Wtsi>/Marveld2<tm1b(EUCOMM)Wtsi>
- Maz: Maz<em1(IMPC)Ics>/Maz<+>
- Mcidas: Mcidas<em2(IMPC)Tcp>/Mcidas<em2(IMPC)Tcp>
- Mcph1: Mcph1<tm1a(EUCOMM)Wtsi>/Mcph1<tm1a(EUCOMM)Wtsi> PMID:24652767
- Med10: Med10<em1(IMPC)J>/Med10<+>
- Med25: Med25<tm1b(KOMP)Wtsi>/Med25<+>
- Med28: Med28<tm1.1(KOMP)Vlcg>/Med28<+>
- Mettl5: Mettl5<em1(IMPC)Hmgu>/Mettl5<+>; Mettl5<em1(IMPC)Hmgu>/Mettl5<em1(IMPC)Hmgu>
- Mgrn1: Mgrn1<em1(IMPC)Tcp>/Mgrn1<em1(IMPC)Tcp>
- Mical3: Mical3<em1(IMPC)J>/Mical3<em1(IMPC)J>
- Minar2 (membrane integral NOTCH2 associated receptor 2): Minar2<tm1b(KOMP)Wtsi>/Minar2<tm1b(KOMP)Wtsi>
- Mkrn2: Mkrn2<tm1b(KOMP)Wtsi>/Mkrn2<tm1b(KOMP)Wtsi>
- Mllt10: Mllt10<em1(IMPC)Mbp>/Mllt10<+>
- Mpdz: Mpdz<em1(IMPC)J>/Mpdz<em1(IMPC)J>
- Mphosph8: Mphosph8<em1(IMPC)J>/Mphosph8<+>
- Mpv17: Mpv17/Mpv17
- Mreg: Mreg<tm1b(EUCOMM)Hmgu>/Mreg<tm1b(EUCOMM)Hmgu>
- Mrpl39: Mrpl39<em1(IMPC)J>/Mrpl39<+>
- Msantd3: Msantd3<em1(IMPC)J>/Msantd3<em1(IMPC)J>
- Myh1 (myosin, heavy polypeptide 1, skeletal muscle, adult): Myh1<tm1b(KOMP)Wtsi>/Myh1<tm1b(KOMP)Wtsi>
- Myo18b (myosin XVIIIb): Myo18b<em2(IMPC)Ics>/Myo18b<+>
- Myo1d: Myo1d<em1(IMPC)J>/Myo1d<em1(IMPC)J>
- Myo3a: Myo3a<tm1b(KOMP)Wtsi>/Myo3a<tm1b(KOMP)Wtsi>
- Myo6: Myo6<em1(IMPC)Tcp>/Myo6<em1(IMPC)Tcp>
- Nacc1: Nacc1<em1(IMPC)Hmgu>/Nacc1<em1(IMPC)Hmgu>
- Ncoa2: Ncoa2<em1(IMPC)Mbp>/Ncoa2<+>
- Nedd4l: Nedd4l<tm1b(KOMP)Wtsi>/Nedd4l<tm1b(KOMP)Wtsi>
- Nek2: Nek2<tm1b(KOMP)Wtsi>/Nek2<tm1b(KOMP)Wtsi>
- Nin: Nin<tm1b(EUCOMM)Hmgu>/Nin<tm1b(EUCOMM)Hmgu>
- Nipbl: Nipbl<Gt(RRS564)Byg>/Nipbl<+> PMID:19763162
- Nlk: Nlk<tm2b(KOMP)Wtsi>/Nlk<+>
- nmf118: nmf118/nmf118
- nmf172: nmf172/nmf172
- Nptn: Nptn<tm1b(EUCOMM)Hmgu>/Nptn<tm1b(EUCOMM)Hmgu>
- Nr2f1: Nr2f1<tm1.1(KOMP)Mbp>/Nr2f1<+>
- Nrp1: Nrp1<tm1b(EUCOMM)Hmgu>/Nrp1<+>
- Osbpl8: Osbpl8<em1(IMPC)Tcp>/Osbpl8<em1(IMPC)Tcp>
- Otoa: Otoa<tm1.1(KOMP)Vlcg>/Otoa<tm1.1(KOMP)Vlcg>
- Otog: Otog<em1(IMPC)J>/Otog<em1(IMPC)J>
- Otogl: Otogl<em1(IMPC)J>/Otogl<em1(IMPC)J>
- Pacsin2: Pacsin2<tm1b(EUCOMM)Hmgu>/Pacsin2<tm1b(EUCOMM)Hmgu>
- Padi3: Padi3<tm1b(KOMP)Wtsi>/Padi3<tm1b(KOMP)Wtsi>
- Pax5: Pax5<tm1b(EUCOMM)Wtsi>/Pax5<+>
- Pcdhb9: Pcdhb9<em1(IMPC)J>/Pcdhb9<em1(IMPC)J>
- Pcnx4: Pcnx4<em1(IMPC)J>/Pcnx4<em1(IMPC)J>
- Pcp4l1: Pcp4l1<tm1b(KOMP)Wtsi>/Pcp4l1<tm1b(KOMP)Wtsi>
- Pcyox1l: Pcyox1l<em1(IMPC)J>/Pcyox1l<em1(IMPC)J>
- Phf6: Phf6<tm1b(EUCOMM)Wtsi>/Phf6<+>
- Pip4k2c: Pip4k2c<tm1b(KOMP)Wtsi>/Pip4k2c<tm1b(KOMP)Wtsi>
- Pitpnm1 (phosphatidylinositol transfer protein, membrane-associated 1): Pitpnm1<tm1a(EUCOMM)Wtsi>/Pitpnm1<tm1a(EUCOMM)Wtsi> PMID:23820044
- Pjvk: Pjvk<em1(IMPC)J>/Pjvk<em1(IMPC)J>
- Plag1 (pleiomorphic adenoma gene 1): Plag1<em1(IMPC)Hmgu>/Plag1<em1(IMPC)Hmgu>
- Plcb4: Plcb4<tm1b(EUCOMM)Wtsi>/Plcb4<tm1b(EUCOMM)Wtsi>
- Plekhf2: Plekhf2<em1(IMPC)Wtsi>/Plekhf2<em1(IMPC)Wtsi>
- Plin4: Plin4<tm1.1(KOMP)Wtsi>/Plin4<tm1.1(KOMP)Wtsi>
- Plod3: Plod3<tm1.1(KOMP)Wtsi>/Plod3<+>
- Plscr5: Plscr5<em1(IMPC)J>/Plscr5<em1(IMPC)J>
- Ppia (peptidylprolyl isomerase A): Ppia<em1(IMPC)Mbp>/Ppia<em1(IMPC)Mbp>
- Ppox: Ppox<em1(IMPC)J>/Ppox<+>
- Ppp6c: Ppp6c<tm1b(EUCOMM)Hmgu>/Ppp6c<+>
- Pramel17: Pramel17<tm1b(KOMP)Wtsi>/Pramel17<tm1b(KOMP)Wtsi>
- Prdm5: Prdm5<em1(IMPC)Tcp>/Prdm5<em1(IMPC)Tcp>
- Prmt9: Prmt9<em1(IMPC)J>/Prmt9<em1(IMPC)J>
- Prrc2c: Prrc2c<em1(IMPC)J>/Prrc2c<+>
- Prss12: Prss12<em1(IMPC)Ccpcz>/Prss12<em1(IMPC)Ccpcz>
- Prss36: Prss36<em1(IMPC)J>/Prss36<em1(IMPC)J>
- Ptafr (platelet-activating factor receptor): Ptafr<tm1b(KOMP)Wtsi>/Ptafr<tm1b(KOMP)Wtsi>
- Ptchd1: Ptchd1<tm1b(KOMP)IcsOrl>/Y
- Ptgs1: Ptgs1<em1(IMPC)Mbp>/Ptgs1<em1(IMPC)Mbp>
- Pycr3: Pycr3<em1(IMPC)J>/Pycr3<em1(IMPC)J>
- Rab10: Rab10<em1(IMPC)J>/Rab10<+>
- Rab11fip3: Rab11fip3<em1(IMPC)J>/Rab11fip3<em1(IMPC)J>
- Rab39b: Rab39b<em1(IMPC)Tcp>/Rab39b<em1(IMPC)Tcp>
- Rap1gap2: Rap1gap2<tm1b(EUCOMM)Hmgu>/Rap1gap2<tm1b(EUCOMM)Hmgu>
- Rcor3: Rcor3<em1(IMPC)J>/Rcor3<em1(IMPC)J>
- Reg2: Reg2<tm1.1(KOMP)Vlcg>/Reg2<tm1.1(KOMP)Vlcg>
- Relch: Relch<em1(IMPC)J>/Relch<em1(IMPC)J>
- Rell1: Rell1<em1(IMPC)J>/Rell1<em1(IMPC)J>
- Rest: Rest<tm2b(EUCOMM)Wtsi>/Rest<+>
- Rfxap: Rfxap<em1(IMPC)J>/Rfxap<em1(IMPC)J>
- Rgsc1547: Rgsc1547/Rgsc1547<+>
- Rgsc190: Rgsc190/Rgsc190<+>
- Rgsc252: Rgsc252/Rgsc252<+>
- Rgsc376: Rgsc376/Rgsc376<+>
- Rgsc513: Rgsc513/Rgsc513<+>
- Rgsc639: Rgsc639/Rgsc639<+>
- Rgsc785: Rgsc785/Rgsc785<+>
- Rgsc850: Rgsc850/Rgsc850<+>
- Rgsc852: Rgsc852/Rgsc852<+>
- Rgsc901: Rgsc901/Rgsc901<+>
- Rgsc920: Rgsc920/Rgsc920<+>
- Rnf10: Rnf10<tm1b(KOMP)Wtsi>/Rnf10<tm1b(KOMP)Wtsi>
- Rnf123: Rnf123<em1(IMPC)J>/Rnf123<em1(IMPC)J>
- Rpain: Rpain<em1(IMPC)J>/Rpain<+>
- Rrbp1: Rrbp1<em1(IMPC)J>/Rrbp1<em1(IMPC)J>
- Rtn4: Rtn4<em1(IMPC)Hmgu>/Rtn4<em1(IMPC)Hmgu>
- Rtn4rl2: Rtn4rl2<em1(IMPC)Mbp>/Rtn4rl2<em1(IMPC)Mbp>
- S100a1: S100a1<em1(IMPC)Mbp>/S100a1<em1(IMPC)Mbp>
- Satb1: Satb1<tm1b(EUCOMM)Hmgu>/Satb1<+>
- Scamp2 (secretory carrier membrane protein 2): Scamp2<em1(IMPC)J>/Scamp2<em1(IMPC)J>
- Scarb2: Scarb2<tm1Psa>/Scarb2<tm1Psa> PMID:12620969
- Scmh1 (Scm polycomb group homolog 1): Scmh1<tm1e.1(EUCOMM)Hmgu>/Scmh1<tm1e.1(EUCOMM)Hmgu>
- Scrn1: Scrn1<em1(IMPC)J>/Scrn1<em1(IMPC)J>
- Secisbp2l: Secisbp2l<em1(IMPC)J>/Secisbp2l<em1(IMPC)J>
- Selenok: Selenok<tm1b(EUCOMM)Wtsi>/Selenok<tm1b(EUCOMM)Wtsi>
- Serinc3: Serinc3<tm1a(KOMP)Wtsi>/Serinc3<tm1a(KOMP)Wtsi>
- Serpina3i: Serpina3i<em1(IMPC)J>/Serpina3i<em1(IMPC)J>
- Serpinb9c: Serpinb9c<em1(IMPC)J>/Serpinb9c<em1(IMPC)J>
- Serpine3 (serpin peptidase inhibitor, clade E (nexin, plasminogen activator inhibitor type 1), member 3): Serpine3<em1(IMPC)J>/Serpine3<em1(IMPC)J>
- Setd5: Setd5<tm1a(EUCOMM)Wtsi>/Setd5<+>
- Slc12a2: Slc12a2<tm1Ges>/Slc12a2<tm1Ges> PMID:10480906
- Slc17a8: Slc17a8<tm1Selm>/Slc17a8<tm1Selm> PMID:18674745; Slc17a8<em1(IMPC)Mbp>/Slc17a8<em1(IMPC)Mbp>
- Slc20a2: Slc20a2<tm1a(EUCOMM)Wtsi>/Slc20a2<tm1a(EUCOMM)Wtsi>
- Slc4a10: Slc4a10<tm1b(KOMP)Wtsi>/Slc4a10<tm1b(KOMP)Wtsi>
- Slc4a11: Slc4a11<Gt(OST443317)Lex>/Slc4a11<Gt(OST443317)Lex> PMID:19586905; Slc4a11<tm1Boet>/Slc4a11<tm1Boet> PMID:20185830
- Slc5a5: Slc5a5<tm1b(KOMP)Wtsi>/Slc5a5<tm1b(KOMP)Wtsi>
- Slc7a11: Slc7a11<tm1b(EUCOMM)Wtsi>/Slc7a11<tm1b(EUCOMM)Wtsi>
- Slx9: Slx9<tm1b(EUCOMM)Hmgu>/Slx9<tm1b(EUCOMM)Hmgu>
- Smarcc2 (SWI/SNF related BAF chromatin remodeling complex subunit C2): Smarcc2<em1(IMPC)J>/Smarcc2<+>
- Snx29: Snx29<tm1b(EUCOMM)Hmgu>/Snx29<tm1b(EUCOMM)Hmgu>
- Sox14: Sox14<em1(IMPC)Ccpcz>/Sox14<+>
- Spns2: Spns2<tm1a(KOMP)Wtsi>/Spns2<tm1a(KOMP)Wtsi> PMID:24652767
- Sptbn4: Sptbn4<tm1Msol>/Sptbn4<tm1Msol> PMID:15381686; Sptbn4<qv-3J>/Sptbn4<qv-3J>; Sptbn4<qv>/Sptbn4<qv> PMID:11528393; 1 more
- Srd5a3: Srd5a3<tm1b(EUCOMM)Wtsi>/Srd5a3<+>
- Stim2: Stim2<tm1.1(KOMP)Vlcg>/Stim2<+>
- Stk38: Stk38<tm1b(KOMP)Wtsi>/Stk38<+>
- Stradb: Stradb<tm1b(KOMP)Wtsi>/Stradb<tm1b(KOMP)Wtsi>
- Stxbp1: Stxbp1<tm1b(EUCOMM)Hmgu>/Stxbp1<+>
- Sun1: Sun1<tm1b(EUCOMM)Wtsi>/Sun1<tm1b(EUCOMM)Wtsi>
- Syncrip: Syncrip<tm1b(EUCOMM)Hmgu>/Syncrip<+>
- Tbl1xr1: Tbl1xr1<tm1b(EUCOMM)Hmgu>/Tbl1xr1<+>; Tbl1xr1<tm1b(EUCOMM)Hmgu>/Tbl1xr1<tm1b(EUCOMM)Hmgu>
- Tbx1: Tbx1<nmf219>/Tbx1<nmf219>
- Tesk2: Tesk2<em1(IMPC)J>/Tesk2<em1(IMPC)J>
- Tg: Tg<em1(IMPC)J>/Tg<em1(IMPC)J>
- Thoc3 (THO complex 3): Thoc3<em1(IMPC)J>/Thoc3<+>
- Tle4: Tle4<em1(IMPC)Mbp>/Tle4<em1(IMPC)Mbp>
- Tmco6 (transmembrane and coiled-coil domains 6): Tmco6<tm1.1(KOMP)Vlcg>/Tmco6<tm1.1(KOMP)Vlcg>
- Tmem108: Tmem108<tm1b(EUCOMM)Wtsi>/Tmem108<tm1b(EUCOMM)Wtsi>
- Tmem131l: Tmem131l<em1(IMPC)J>/Tmem131l<em1(IMPC)J>
- Tmem145: Tmem145<em1(IMPC)Mbp>/Tmem145<em1(IMPC)Mbp>
- Tmem51 (transmembrane protein 51): Tmem51<tm1b(EUCOMM)Hmgu>/Tmem51<tm1b(EUCOMM)Hmgu>
- tmgc20: tmgc20/tmgc20
- Tmprss2: Tmprss2<tm2b(EUCOMM)Hmgu>/Tmprss2<tm2b(EUCOMM)Hmgu>; Tmprss2<em1(IMPC)Ccpcz>/Tmprss2<em1(IMPC)Ccpcz>
- Tmtc4: Tmtc4<tm1.1(KOMP)Vlcg>/Tmtc4<tm1.1(KOMP)Vlcg>
- Tnfrsf11b: Tnfrsf11b<em1(IMPC)Mbp>/Tnfrsf11b<em1(IMPC)Mbp>
- Tomt: Tomt<em1(IMPC)Tcp>/Tomt<em1(IMPC)Tcp>
- Topors: Topors<em1(IMPC)J>/Topors<em1(IMPC)J>
- Tox: Tox<tm1b(KOMP)Wtsi>/Tox<tm1b(KOMP)Wtsi>
- Tprn: Tprn<tm1.1(KOMP)Vlcg>/Tprn<tm1.1(KOMP)Vlcg>
- Trappc11: Trappc11<em1(IMPC)J>/Trappc11<+>
- Trim10: Trim10<em1(IMPC)J>/Trim10<em1(IMPC)J>
- Trim35: Trim35<em1(IMPC)J>/Trim35<em1(IMPC)J>
- Trim39: Trim39<tm1b(EUCOMM)Hmgu>/Trim39<tm1b(EUCOMM)Hmgu>
- Trim69: Trim69<em1(IMPC)J>/Trim69<em1(IMPC)J>
- Triobp: Triobp<em1(IMPC)J>/Triobp<em1(IMPC)J>
- Ttbk1: Ttbk1<em1(IMPC)J>/Ttbk1<em1(IMPC)J>
- Tti1: Tti1<em1(IMPC)J>/Tti1<+>
- Ttll8: Ttll8<em1(IMPC)Hmgu>/Ttll8<em1(IMPC)Hmgu>
- U2af1: U2af1<em1(IMPC)J>/U2af1<+>
- U2af2: U2af2<em1(IMPC)J>/U2af2<+>
- Ube2g1 (ubiquitin-conjugating enzyme E2G 1): Ube2g1<tm1b(EUCOMM)Hmgu>/Ube2g1<tm1b(EUCOMM)Hmgu>
- Ube2w: Ube2w<tm1b(EUCOMM)Wtsi>/Ube2w<tm1b(EUCOMM)Wtsi>
- Usp39: Usp39<tm1b(EUCOMM)Hmgu>/Usp39<+>
- Usp53: Usp53<em1(IMPC)Tcp>/Usp53<em1(IMPC)Tcp>
- Vti1a: Vti1a<tm1.1(KOMP)Vlcg>/Vti1a<tm1.1(KOMP)Vlcg>
- Wdfy1: Wdfy1<em1(IMPC)J>/Wdfy1<em1(IMPC)J>
- Wdr45: Wdr45<em1(IMPC)J>/Y
- Xpnpep3: Xpnpep3<tm1.1(KOMP)Vlcg>/Xpnpep3<+>
- Ypel3 (yippee like 3): Ypel3<tm1.1(KOMP)Vlcg>/Ypel3<tm1.1(KOMP)Vlcg>
- Zbtb16: Zbtb16<em1(IMPC)Mbp>/Zbtb16<em1(IMPC)Mbp>
- Zc3h7a: Zc3h7a<em1(IMPC)J>/Zc3h7a<em1(IMPC)J>
- Zdhhc11: Zdhhc11<tm1.1(KOMP)Vlcg>/Zdhhc11<tm1.1(KOMP)Vlcg>
- Zdhhc5 (zinc finger, DHHC domain containing 5): Zdhhc5<tm1e.1(EUCOMM)Hmgu>/Zdhhc5<tm1e.1(EUCOMM)Hmgu>
- Zfp438: Zfp438<em1(IMPC)J>/Zfp438<em1(IMPC)J>
- Zfp445: Zfp445<tm1b(EUCOMM)Hmgu>/Zfp445<+>
- Zfp469: Zfp469<em1(IMPC)Mbp>/Zfp469<em1(IMPC)Mbp>
- Zfp652 (zinc finger protein 652): Zfp652<em1(IMPC)J>/Zfp652<+>
- Zfp719: Zfp719<tm1a(EUCOMM)Wtsi>/Zfp719<tm1a(EUCOMM)Wtsi>; Zfp719<tm1b(EUCOMM)Wtsi>/Zfp719<tm1b(EUCOMM)Wtsi>
- Zfp74: Zfp74<em1(IMPC)J>/Zfp74<em1(IMPC)J>
- Zmat4: Zmat4<em1(IMPC)J>/Zmat4<em1(IMPC)J>

Further genes annotated to more specific terms (243):
Abhd12, Acan, Actg1, Alg10, Alms1, Ap1g1, Ap3b2, Apoe, Aqp4, Arsa, Arsb, Aspa, Atoh1, Atp6v0a4, Atp6v1b1, Atp8a2, Barhl1, bdd, Bmp4, bona, bro, Cachd1, Cacna1d, Cacng2, Casp3,
Cdc14a, Cdkn1b, Cdkn2d, Ceacam16, Celsr1, Cep78, Chd7, Chrna9, Cldn11, Cldn12, Cldn14, Cldn9, Clic5, Cobl, Coch, Col11a1, Col11a2, Col4a3, Col4a4, Col9a1, Coro1c, Cplx1, Cs, Ctsd, Cys1,
Dfb, Dlx1, Dmd, Dnm1, Duox2, Ednra, Elmod3, Enpp1, Epyc, Ercc1, Ercc6, Ercc8, Espn, Esrrg, Eya1, Eya2, Fas, Fbxo2, Fgf20, Fgf3, Fgfr1, Fgfr3, Foxn1, Fzd4, Gabra5,
Gabrb2, Gabrb3, Gas2, Gata3, Gfi1, Gjb6, Gjc3, Golga1, Gpsm2, Gpx1, Grid2, Grxcr2, Gy, Hcn2, hkp, hml, Hoxb2, Hpn, Hyal2, Ids, Ift56, Igf1, Il17rd, Ildr1, Irs1,
Isl1, kavh, Kcna10, Kcnj10, Kcnq1, Kcnq4, Kif1a, Kit, Klhl18, Lama2, lamb, Large1, Lhfpl2, Lhfpl5, Lmna, Lmx1a, Lrig2, Lrp2, Lrrc4, Map3k1, Mbp, Mcoln3, Mctp1, mge, Mif,
Mitf, Mmp14, Msrb3, Myh9, Myo15a, Myo7a, Naglu, Ndp, Ngfr, Nisch, nmf110, Nog, Notch3, Npr3, Ntng2, Ocm, Opa1, Osbpl2, Otof, P2rx2, pado, Pax8, Pcdh15, Pdzd7, pgo,
Phex, Pknox2, Pls1, Pmp22, Polg, Pou3f4, Pou4f3, Ppip5k2, Prkra, Psap, pvt, qvyr, rba, rda, Rdns, Rdx, Rere, Rgn, Rgsc1015, Rgsc114, Rgsc469, Rgsc524, Rgsc558, Ror1, Rpl38,
S1pr2, Sall1, salr, sbse, Scn8a, Scube3, Serac1, Sh3pxd2b, Six1, Slc12a7, Slc19a2, Slc1a3, Slc25a13, Slc26a4, Slc26a5, Slc44a2, Slc4a7, Slc7a14, Slc7a8, Slitrk6, Smpx, snol, Sobp, Sod1, Spry2,
Sptbn5, Srrm4, Syne4, Synj2, Tecta, Tgif1, Thrb, Tmc1, Tmem43, Tmem63b, tmgc36, tmgc37, tmgc38, tmgc42, tmgc44, tmgc46, tmgc47, tmgc52, tmgc53, tmgc54, tmgc59, tmgc60, tmgc63, tmgc64, tmgc65,
tmgc66, Tmprss3, Tpo, Trpa1, Trpv4, Tshr, Tub, Ucn, Ush1c, Ush1g, Varc, Vps13a, Wbp2, Wfs1, Whll, Whrn, Zeb1, Zfp24

Identifier: MP:0004738
Synonyms: abnormal ABRs; abnormal BAEP(s); abnormal brainstem auditory brainstem response(s); abnormal brainstem auditory evoked potential; abnormal brainstem evoked responses
Parent terms: is a abnormal hearing electrophysiology
Child terms with annotated genes: abnormal auditory brainstem response waveform shape (45); increased or absent threshold for auditory brainstem response (279); decreased threshold for auditory brainstem response (6)
